protein binding (part 15 of 61)
Homo sapiens, Gene Ontology annotations

Binding to a protein.

Identifier: GO:0005515
Synonyms: protein amino acid binding
Parent terms: is a binding
Child terms with annotated genes: SNARE binding (98); opsonin binding (21); complement binding (25); farnesylated protein binding (1); G-protein alpha-subunit binding (31); fibronectin binding (29); p53 binding (71); opsin binding (5); dystroglycan binding (12); signaling receptor binding (1356); calmodulin binding (123); lamin binding (17); profilin binding (12); beta-catenin binding (105); cytoskeletal protein binding (962); transcription factor binding (592); Wnt-protein binding (31); growth factor binding (128); enzyme binding (2112); protein domain specific binding (603); cytokine binding (142); clathrin binding (47); cyclin binding (32); hemoglobin binding (9); GTP-dependent protein binding (24); beta-2-microglobulin binding (11); kininogen binding (2); heat shock protein binding (133); translation initiation factor binding (33); G-protein beta-subunit binding (24); G-protein gamma-subunit binding (2); haptoglobin binding (2); ubiquitin-like protein binding (112); copper-dependent protein binding (2); GTPase activating protein binding (12); apolipoprotein binding (18); very-low-density lipoprotein particle binding (5); inhibin binding (4); nodal binding (6); co-receptor binding (13); histone binding (172); identical protein binding (2226); X11-like protein binding (1); ATP-dependent protein binding (7); SMC family protein binding (1); laminin binding (25); proteoglycan binding (40); angiostatin binding (4); phosphatidylinositol 3-kinase binding (27); insulin binding (5); insulin receptor substrate binding (13); transmembrane transporter binding (148); S100 protein binding (14); alpha-catenin binding (11); gamma-catenin binding (12); dynein light chain binding (9); dynein heavy chain binding (14); dynein intermediate chain binding (37); TRAIL binding (5); SMAD binding (79)
Aspect: molecular function
Further genes annotated only to more specific terms: 1014
Evidence codes: IDA direct assay; IMP mutant phenotype; IPI physical interaction; ISS sequence or structural similarity; TAS traceable author statement

Genes annotated directly, continued:
- CCDC83: enables, IPI with FAM161B PMID:32296183
- EXOSC2: enables, IPI with EXOSC7 (occurs in exosome (RNase complex)) PMID:11719186; IPI with MPHOSPH6 (occurs in exosome (RNase complex)) PMID:11719186; IPI with EXOSC4 (occurs in exosome (RNase complex)) PMID:11719186; IPI with EXOSC3 (occurs in exosome (RNase complex)) PMID:11719186; 31 more
- FYN: enables, IPI with SIT1 PMID:10209036; IPI with PRKCQ PMID:10383400; IPI with PRKCD PMID:10383400; IPI with FYB1 PMID:10409671; 142 more
- MIS18BP1: enables, IPI with OIP5 PMID:17199038; IPI with OIP5 PMID:28514442; IPI with OIP5 PMID:33961781; IPI with OIP5 PMID:40205054
- TMC8: enables, IPI with UniProtKB:P06927 PMID:18158319; IPI with TMC6 PMID:18158319; IPI with SLC30A1 PMID:18158319; IPI with CIB1 PMID:30068544; 2 more
- RNLS: enables, IPI with ATP2B4 (occurs in cytoplasm; occurs in membrane) PMID:25906147
- KAT14: enables, IPI with MBIP PMID:16189514; IPI with MBIP PMID:19060904; IPI with TRIM27 PMID:25416956; IPI with MBIP PMID:25416956; 9 more
- CCDC167: enables, IPI with CLDN5 PMID:32296183; IPI with GPR42 PMID:32296183; IPI with FFAR2 PMID:32296183; IPI with AQP9 PMID:32296183; 33 more
- DNAJC9: enables, IPI with UniProtKB:P68431 PMID:19410544; IPI with UniProtKB:P68431 PMID:25281560; IPI with UniProtKB:P68431 PMID:29568061; IPI with UniProtKB:P68431 PMID:32296183; 9 more
- MBD4: enables, IPI with FADD PMID:12702765; IPI with HTT PMID:23275563; IPI with NAT2 PMID:32296183; IPI with MLH1 PMID:32296183; 3 more
- SMYD1: enables, IPI with MYH7B PMID:23455924; IPI with ADSS2 PMID:23455924; IPI with RBM4B PMID:23455924; IPI with UTP14A PMID:23455924; 39 more
- CFAP90: enables, IPI with HSF2BP PMID:32296183; IPI with KRT34 PMID:32296183; IPI with CDKN2D PMID:32296183; IPI with KRT31 PMID:32296183
- CDK15: enables, IPI with HSP90AB1 PMID:22939624; IPI with FKBP5 PMID:23602568; IPI with HSP90AA1 PMID:25036637; IPI with FKBP5 PMID:25036637; 3 more
- PRDM16: enables, IPI with SKI PMID:19049980; IPI with SMAD3 PMID:19049980; IPI with HDAC1 PMID:19049980; IPI with SMAD2 PMID:19049980; 2 more
- LGALS13: enables, IPI with UniProtKB:P09022 (occurs in nucleus; occurs in cytoplasm; occurs in vesicle) PMID:23088713; IPI with HOXA1 PMID:25416956; IPI with NUFIP2 PMID:25416956; IPI with PACSIN3 PMID:25416956; 5 more
- PLA2G2E: enables, IPI with MALL PMID:32296183
- WNK3: enables, IPI with CASP3 PMID:16501604; IPI with LBX1 PMID:32296183; IPI with REL PMID:32296183
- CALB1 (calbindin 1): enables, IPI with TRPV5 PMID:16763551; IPI with IKBKG PMID:20098747; IPI with BOD1 PMID:32814053
- KIF1C (kinesin family member 1C): enables, IPI with YWHAG PMID:10559254; IPI with UniProtKB:A0JNT9 PMID:20360680; IPI with YWHAQ PMID:21988832; IPI with YWHAE PMID:21988832; 15 more
- MCOLN1: enables, IPI with LAPTM5, LAPTM4A, LAPTM4B PMID:21224396; IPI with TMEM163 (occurs in cerebral subcortex) PMID:25130899; IPI with TMEM163 PMID:25130899; IPI with APPBP2 PMID:32296183; 1 more
- SF3B5: enables, IPI with SF3A2 PMID:17332742; IPI with SF3B1 PMID:27720643; IPI with SF3B3 PMID:27720643; IPI with PHF5A PMID:27720643; 3 more
- CIMAP1B: enables, IPI with HSF2BP PMID:32296183; IPI with SPTA1 PMID:32296183; IPI with ACTN2 PMID:32296183; IPI with ACTN3 PMID:32296183; 4 more
- CTCF: enables, IPI with TFAP4 PMID:19505873; IPI with POU5F1 PMID:19536159; IPI with RPL31 PMID:24725430; IPI with HDLBP (occurs in nucleus) PMID:24725430; 9 more
- AAMP: enables, IPI with AEN PMID:28514442; IPI with AEN PMID:29892012; IPI with AEN PMID:32296183; IPI with AEN PMID:33961781
- PCSK7: enables, IPI with GFAP PMID:32814053; IPI with PECAM1 PMID:32814053; IPI with PRKACA PMID:32814053; IPI with NDUFV2 PMID:32814053; 5 more
- C1orf216: enables, IPI with KRT15 PMID:16189514; IPI with PSMC6 PMID:16189514; IPI with MTUS2 PMID:16189514; IPI with USHBP1 PMID:16189514; 95 more
- ERMN: enables, IPI with RTN4IP1 PMID:32296183
- SIM1: enables, IPI with ARNT2 PMID:32296183
- ZFYVE26: enables, IPI with TTC19 PMID:20208530; IPI with KIF13A PMID:20208530; IPI with AP5Z1 PMID:20613862; IPI with AP5B1 PMID:20613862; 43 more
- BECN2: enables, IPI with GPRASP1 PMID:23954414; IPI with ATG14 PMID:23954414; IPI with PIK3C3 PMID:23954414; IPI with AMBRA1 PMID:23954414; 1 more
- TIPE3: enables, IPI with SDCBP PMID:32296183; IPI with CBY1 PMID:32296183
- STAM: enables, IPI with STAMBP PMID:10383417; IPI with HGS PMID:16189514; IPI with STAMBP PMID:16730941; IPI with STAMBP PMID:17078930; 19 more
- ARCN1: enables, IPI with COPB1 PMID:32296183; IPI with LBHD1 PMID:32296183; IPI with HTT PMID:32814053
- RAD54B (RAD54 homolog B): enables, IPI with LNX1 PMID:16189514; IPI with LNX1 PMID:32296183; IPI with ATXN1 PMID:32814053
- RALY: enables, IPI with HNRNPC (occurs in nucleus) PMID:22365833; IPI with PHF6 PMID:22720776; IPI with HNRNPCL2 (occurs in nucleus) PMID:30021884; IPI with HNRNPC (occurs in nucleus) PMID:30021884; 9 more
- MAGEA6: enables, IPI with TRIM28 PMID:20864041; IPI with TXNDC9 PMID:21516116; IPI with TRIM26 PMID:21516116; IPI with ACOT7 PMID:25416956; 96 more
- RBM22: enables, IPI with CEP55 PMID:25416956; IPI with CYSRT1 PMID:32296183; IPI with GIGYF1 PMID:32296183; IPI with GOLGA2 PMID:32296183; 4 more
- ELAVL4: enables, IPI with MRTFA PMID:32814053; IPI with KDM1A PMID:32814053; IPI with SAP30 PMID:32814053; IPI with PIAS1 PMID:32814053; 32 more
- CFAP52: enables, IPI with BRCA2 PMID:15967112; IPI with AK8 PMID:33139725; IPI with DNAI1 PMID:33139725; IPI with CFAP45 (part of epithelium of trachea) PMID:33139725
- SH3BP5: enables, IPI with RAB11A PMID:30217979; IPI with IFT20 PMID:32296183; IPI with NAP1L2 PMID:32296183; IPI with BTK PMID:9571151
- RPS10: enables, IPI with PRMT5 PMID:20159986; IPI with NPM1 PMID:20159986; IPI with ZNF598 PMID:28065601; IPI with ZNF598 PMID:28132843; 6 more
- PSORS1C2: enables, IPI with ERICH2 PMID:32296183; IPI with SGTA PMID:32296183; IPI with GUCA1C PMID:32296183; IPI with AGR2 PMID:32296183; 22 more
- HOXA9: enables, IPI with TRIP6 PMID:16189514; IPI with TRIP6 PMID:19060904; IPI with PRMT5 (occurs in nucleus) PMID:22269951; IPI with KRTAP9-3 PMID:32296183; 1 more
- NEDD9: enables, IPI with MICAL1 PMID:11827972; IPI with SMAD3, ITCH PMID:15051726; IPI with ECT2 PMID:16394104; IPI with UniProtKB:Q9QZK2 PMID:19103205; 49 more
- KLHL29: enables, IPI with NUDCD3 PMID:25036637; IPI with NUDCD3 PMID:28514442; IPI with NUDCD3 PMID:33961781
- ATRIP: enables, IPI with MSH2 PMID:14657349; IPI with ATR PMID:17686975; IPI with ATR PMID:19889979; IPI with CINP PMID:19889979; 21 more
- MAGOH: enables, IPI with RBM8A (occurs in exon-exon junction complex) PMID:10662555; IPI with RBM8A (occurs in exon-exon junction complex) PMID:12730685; IPI with RBM8A (occurs in exon-exon junction complex) PMID:12781131; IPI with EIF4A3 (occurs in exon-exon junction complex; occurs in nucleoplasm) PMID:14730019; 67 more
- ZNF772: enables, IPI with PEX5 PMID:25416956; IPI with UniProtKB:Q6FHY5 PMID:32296183
- MIDN (midnolin): enables, IPI with SYNGR3 PMID:32296183; IPI with KRT34 PMID:32296183; IPI with CMTM4 PMID:32296183; IPI with PLEKHF2 PMID:32296183
- ZNF460: enables, IPI with ZNF250 PMID:25416956; IPI with FGF12 PMID:25416956; IPI with DEUP1 PMID:25416956; IPI with LMO1 PMID:32296183; 5 more
- HSPB2 (heat shock protein family B (small) member 2): enables, IPI with HSPB8 PMID:14594798; IPI with CRYAB PMID:23188086; IPI with UniProtKB:P0DOE7 PMID:25556234; IPI with CRYAB PMID:26465331; 21 more
- MACROD1: enables, IPI with ESR1 PMID:17914104; IPI with ESR1 PMID:20035625; IPI with KRT18 PMID:20035625; IPI with RELA (occurs in nucleus) PMID:21483817; 3 more
- RIT2 (Ras like without CAAX 2): enables, IPI with SLC6A3 (occurs in neuron) PMID:21957239; IPI with SLC6A3 (occurs in membrane raft; occurs in plasma membrane) PMID:21957239; IPI with RGL3 PMID:32296183
- PAG1: enables, IPI with FYN PMID:10790433; IPI with CSK PMID:10790433; IPI with NHERF1, EZR, CSK PMID:17911601; IPI with FYN PMID:18056706; 8 more
- MZT2A: enables, IPI with DDX3X PMID:32814053
- NPEPL1: enables, IPI with TFCP2 PMID:25416956; IPI with MDFI PMID:32296183; IPI with HIP1 PMID:32814053; IPI with LAMP2 PMID:32814053; 1 more
- EI24: enables, IPI with PGRMC2 PMID:32296183; IPI with BNIP2 PMID:32296183; IPI with TMED8 PMID:32296183; IPI with TMEM14B PMID:32296183; 1 more
- ZNF415: enables, IPI with MTUS2 PMID:25416956; IPI with KRTAP4-12 PMID:25416956; IPI with CARD10 PMID:32296183
- TMEM196: enables, IPI with PBX3 PMID:32296183
- SCYL3 (SCY1 like pseudokinase 3): enables, IPI with EZR PMID:12651155; IPI with LHX8 PMID:25416956; IPI with TXN2 PMID:25416956; IPI with GABARAPL1 PMID:25416956; 9 more
- BTD: enables, IPI with MYO1D PMID:28514442; IPI with MYO1D PMID:33961781
- MMP20: enables, IPI with AMELX PMID:18434575
- SPDYE6: enables, IPI with MAPRE1 PMID:32296183; IPI with APPBP2 PMID:32296183; IPI with KRTAP17-1 PMID:32296183; IPI with MAPRE3 PMID:32296183
- RAB24: enables, IPI with RBSN PMID:16034420; IPI with GDI2 PMID:20562859; IPI with GAMT PMID:32296183; IPI with GDI2 PMID:33961781; 1 more
- SPI1: enables, IPI with RUNX1 PMID:10207087; IPI with GATA2 PMID:18250304; IPI with HOXA10 PMID:18692240; IPI with UniProtKB:Q15156 (occurs in nucleus) PMID:20159610; 3 more
- SMAP1: enables, IPI with CRX PMID:32296183; IPI with PRR20D PMID:32296183; IPI with NFYC PMID:32296183; IPI with QRICH1 PMID:32296183; 5 more
- FYB1 (FYN binding protein 1): enables, IPI with FYN PMID:10409671; IPI with LCP2 PMID:10570256; IPI with LCP2 PMID:10671560; IPI with SKAP1 PMID:16461356; 11 more
- BRWD1: enables, IPI with NUTF2 PMID:32296183; IPI with NRF1 PMID:32296183; IPI with FNDC3B PMID:32296183; IPI with HDAC7 PMID:32296183; 21 more
- GRID2IP: enables, IPI with REELD1 PMID:36115835; IPI with SMCHD1 PMID:36115835; IPI with SLC15A5 PMID:36115835; IPI with NCBP2L PMID:36115835; 324 more
- GATA3 (GATA binding protein 3): enables, IPI with TBX21 PMID:15662016; IPI with HDAC3 PMID:17075044; IPI with TBX21 PMID:17075044; IPI with HDAC5 PMID:17075044; 20 more
- PLCG1: enables, IPI with LAT PMID:10811803; IPI with TNK1 PMID:10873601; IPI with INSR PMID:11796522; IPI with PDGFRB PMID:11896612; 69 more
- LRRC8B: enables, IPI with LRRC8A PMID:24790029; IPI with LRRC8A PMID:28514442; IPI with LRRC8A PMID:33961781; IPI with LRRC8A PMID:40205054
- ZNF485: enables, IPI with SDCBP PMID:32296183; IPI with ZFP41 PMID:32296183
- CLEC2A: enables, IPI with KLRF2 PMID:20194751; IPI with KLRF2 PMID:23803857; IPI with GPR37L1 PMID:32296183; IPI with HIBADH PMID:32296183; 3 more
- KIF3C: enables, IPI with DISC1 PMID:17043677; IPI with DISC1 PMID:31413325; IPI with MCC PMID:32296183; IPI with TFIP11 PMID:32296183
- WWTR1 (WW domain containing transcription regulator 1): enables, IPI with YWHAE PMID:16099986; IPI with TEAD4 PMID:16189514; IPI with TEAD3 PMID:16189514; IPI with YWHAE PMID:18227151; 76 more
- ATF2: enables, IPI with JUN (occurs in chromatin) PMID:10327051; IPI with CITED1 PMID:10327051; IPI with VRK1 (occurs in nucleus) PMID:15105425; IPI with NBN PMID:15916964; 85 more
- HBS1L: enables, IPI with DIS3L PMID:20531386; IPI with PELO PMID:25416956; IPI with PELO PMID:31515488; IPI with PELO PMID:32296183; 2 more
- SLC7A11: enables, IPI with CD44 (occurs in cell surface) PMID:21397861; IPI with SLC3A2 PMID:32296183; IPI with KRTAP1-1 PMID:32296183; IPI with KRTAP1-3 PMID:32296183; 2 more
- H2AX: enables, IPI with NBN PMID:12419185; IPI with BRCA1 PMID:12419185; IPI with MRE11 PMID:12419185; IPI with TP53BP1 (occurs in chromatin) PMID:12607005; 59 more
- UBE3A: enables, IPI with UniProtKB:O14599 PMID:12207887; IPI with TP53 PMID:12620801; IPI with UniProtKB:P36799 PMID:15890204; IPI with TP53 PMID:16493710; 51 more
- FANCD2: enables, IPI with MEN1 PMID:12874027; IPI with BRCA2 PMID:15115758; IPI with FANCI PMID:17460694; IPI with BRCA2 PMID:18212739; 10 more
- IL25: enables, IPI with IL17RB PMID:35863378
- TRIL: enables, IPI with MLLT11 PMID:35253622
- STMN1: enables, IPI with CDKN1B PMID:15652749; IPI with CDKN1B PMID:21423803; IPI with SESTD1 PMID:25416956
- PTGES2: enables, IPI with CFAP141 PMID:25416956; IPI with UniProtKB:P0DTD1-PRO_0000449625 PMID:32353859; IPI with UniProtKB:P0DTD1-PRO_0000449625 PMID:33060197; IPI with UniProtKB:P0DTD1-PRO_0000449625 PMID:36217030
- WAS: enables, IPI with WIPF1 (occurs in actin cortical patch) PMID:10202051; IPI with HCK PMID:12029088; IPI with UniProtKB:P08103 PMID:12235133; IPI with WIPF1 (occurs in actin cortical patch) PMID:12591280; 29 more
- ANXA2: enables, IPI with CEACAM1 PMID:14522961; IPI with PCSK9 (occurs in plasma membrane) PMID:18799458; IPI with S100A6 PMID:19724273; IPI with MLH1 PMID:20706999; 30 more
- POU2F3: enables, IPI with ELF3 PMID:12624109; IPI with POU2AF3 PMID:35576971; IPI with POU2AF2 PMID:35576971
- PLOD3: enables, IPI with EHMT2 PMID:16189514; IPI with RHOXF2 PMID:16189514; IPI with EHMT2 PMID:25416956; IPI with EFHC2 PMID:25416956; 21 more
- KRTAP3-2 (keratin associated protein 3-2): enables, IPI with UniProtKB:P09022 (occurs in nucleus) PMID:23088713; IPI with UniProtKB:A6NFR6-4 PMID:25416956; IPI with MAPKBP1 PMID:25416956; IPI with OTX1 PMID:25416956; 82 more
- IDO2: enables, IPI with BANP PMID:32296183; IPI with LZTS1 PMID:32296183
- MAGI2: enables, IPI with RAPGEF2 PMID:10548487; IPI with TGFA PMID:15652357; IPI with ADRB1 PMID:16316992; IPI with ADRB1 PMID:16533813; 437 more
- FKBP1A: enables, IPI with TGFBR1 PMID:10025408; IPI with MTOR PMID:10089303; IPI with UniProtKB:Q9TS33 PMID:10358090; IPI with RYR2 PMID:11237759; 14 more
- ARHGAP21 (Rho GTPase activating protein 21): enables, IPI with YWHAZ PMID:15161933; IPI with SFN PMID:15778465; IPI with UniProtKB:P84078 PMID:17347647; IPI with CTNNB1 PMID:17510365; 20 more
- TEX10: enables, IPI with PELP1 PMID:21326211; IPI with WDR18 PMID:21326211; IPI with SENP3 PMID:21326211; IPI with WDR18 PMID:28514442; 4 more
- RAMP1: enables, IPI with CALCA PMID:14722252; IPI with CALCRL (occurs in cytoplasm; occurs in plasma membrane) PMID:16293613; IPI with CALCRL PMID:20596610; IPI with CALCRL (occurs in cytoplasm; occurs in plasma membrane) PMID:20826335; 133 more
- AATF: enables, IPI with RB1 PMID:10783144; IPI with POLR2J PMID:10783144; IPI with SP1 PMID:12847090; IPI with CHEK2 PMID:17157788; 15 more
- RBMY1A1: enables, IPI with TRA2B PMID:12165565; IPI with TERF1 PMID:21044950; IPI with ZNF317 PMID:21516116; IPI with RBMX PMID:25416956; 33 more
- WBP2: enables, IPI with ESR1, UBE3A PMID:16772533; IPI with WWTR1 PMID:20972459; IPI with YAP1 PMID:24255178; IPI with YAP1 PMID:24366813; 11 more
- RB1: enables, IPI with PSMD10 PMID:10613832; IPI with E2F3 PMID:10779361; IPI with UniProtKB:P03129 PMID:10779361; IPI with UniProtKB:P03255 PMID:10779361; 143 more
- ZG16: enables, IPI with SGTA PMID:16189514; IPI with UniProtKB:P0C045 PMID:16237761; IPI with UBQLN1 PMID:16713569; IPI with SGTA PMID:25416956; 12 more
- FANCG: enables, IPI with FANCA (occurs in nucleus) PMID:10627486; IPI with FANCA (occurs in nucleus) PMID:10652215; IPI with FANCA (occurs in nucleus) PMID:11063725; IPI with FANCF PMID:11063725; 40 more
- GLIS2: enables, IPI with CTNNB1 PMID:17289029; IPI with FAM168B PMID:32296183; IPI with GOLGA6L9 PMID:32296183; IPI with SHOX PMID:32296183; 36 more
- PODXL2: enables, IPI with SELL PMID:18606703; IPI with SELP PMID:18606703; IPI with SELE PMID:18606703; IPI with KLK6 PMID:32814053
- RAB1A (RAB1A, member RAS oncogene family): enables, IPI with CHML PMID:15186776; IPI with RUSC2 PMID:15796781; IPI with OCRL PMID:16902405; IPI with TBC1D20 PMID:17684057; 17 more
- MAMDC2: enables, IPI with EFHC1 PMID:32296183
- KRTAP12-1 (keratin associated protein 12-1): enables, IPI with KRTAP5-9 PMID:25416956; IPI with HOXA1 PMID:25416956; IPI with MEOX2 PMID:25416956; IPI with KRTAP10-5 PMID:25416956; 60 more
- GPRC6A (G protein-coupled receptor class C group 6 member A): enables, IPI with MPDZ PMID:36115835; IPI with DLG4 PMID:36115835; IPI with APBA1 PMID:36115835; IPI with TJP1 PMID:36115835; 18 more
- SFN: enables, IPI with CDK1 PMID:11574543; IPI with BAX PMID:11574543; IPI with RAF1 PMID:11697890; IPI with CBL PMID:11697890; 218 more
- NCAPG2: enables, IPI with NCAPH2 PMID:17268547; IPI with NCAPH2 PMID:33961781
- RABAC1: enables, IPI with FXR2 PMID:16189514; IPI with RAB33A PMID:16189514; IPI with NUDT18 PMID:16189514; IPI with COQ8A PMID:16189514; 85 more
- GRAP: enables, IPI with ADAM10 PMID:25036101; IPI with TRIM21 PMID:25416956; IPI with RBPMS PMID:25416956; IPI with TOX PMID:32296183; 5 more
- FGFR1: enables, IPI with FGF2 PMID:10490103; IPI with FGF1 PMID:10830168; IPI with FGF2 PMID:11030354; IPI with CDH1 PMID:11401320; 46 more
- RPL26L1: enables, IPI with HTT PMID:32814053
- ELOVL1: enables, IPI with HSD17B12 PMID:20937905; IPI with CERS2 PMID:20937905; IPI with UniProtKB:Q99190 PMID:20937905; IPI with GLP1R PMID:23864651; 1 more
- SPTSSB: enables, IPI with SPTLC1 PMID:19416851
- GSX1: enables, IPI with KRTAP19-7 PMID:32296183
- ROBO2: enables, IPI with ROBO1 PMID:12504588; IPI with SLIT1 PMID:15207848; IPI with SLIT3 PMID:15207848; IPI with SLIT2 PMID:15207848; 2 more
- GPX8: enables, IPI with GAPDHS PMID:28514442; IPI with TMEM120B PMID:32296183; IPI with SERTM1 PMID:32296183; IPI with TMEM218 PMID:32296183; 147 more
- RGS9: enables, IPI with GNB5 PMID:33961781
- PTK2B: enables, IPI with PITPNM1 PMID:10022914; IPI with PITPNM3 PMID:10022914; IPI with PITPNM2 PMID:10022914; IPI with SRC PMID:10521452; 14 more
- NOTCH2NLA (notch 2 N-terminal like A): enables, IPI with UniProtKB:Q8N4G4 PMID:24722188; IPI with SLC22A23 PMID:25416956; IPI with UniProtKB:A4FTV9 PMID:25416956; IPI with CLEC18A PMID:25416956; 269 more
- CTDSPL: enables, IPI with SMAD1 PMID:16882717; IPI with MBP PMID:32296183; IPI with CDCA3 PMID:32296183
- MYOZ1: enables, IPI with LDB3 PMID:10427098; IPI with TCAP PMID:10984498; IPI with PPP3CA PMID:11114196; IPI with ACTN3 PMID:11171996; 57 more
- SBK3: enables, IPI with NOTO PMID:32296183; IPI with C1orf105 PMID:32296183; IPI with TNNT1 PMID:32296183; IPI with SMAD3 PMID:32296183; 8 more
- SHANK2 (SH3 and multiple ankyrin repeat domains 2): enables, IPI with DNM2 PMID:11583995; IPI with NCK1 PMID:17474147; IPI with PLCG1 PMID:17474147; IPI with PIK3R1 PMID:17474147; 9 more
- UBE2D3: enables, IPI with RNF5 PMID:14667819; IPI with RNF126 PMID:16189514; IPI with TRIM39 PMID:16189514; IPI with RNF43 PMID:18313049; 52 more
- TF: enables, IPI with TFRC PMID:14691533; IPI with SLC11A2 PMID:15880641; IPI with HFE PMID:15880641; IPI with TFRC PMID:16271884; 28 more
- MAP3K5: enables, IPI with DAXX (occurs in cytoplasm) PMID:11003656; IPI with AKT1 PMID:11154276; IPI with UniProtKB:P03406 PMID:11298454; IPI with DAXX (occurs in cytoplasm) PMID:11495919; 63 more
- RIPOR3: enables, IPI with RHOC PMID:32296183; IPI with RHOA PMID:32296183; IPI with TRAF1 PMID:32296183; IPI with CCDC125 PMID:32296183; 3 more
- TDRD1 (tudor domain containing 1): enables, IPI with TFCP2 PMID:25416956
- SCML1: enables, IPI with SDCBP PMID:32296183; IPI with ITGB2 PMID:32296183; IPI with RENBP PMID:32296183; IPI with SFMBT2 PMID:32296183; 1 more
- ZNF77 (zinc finger protein 77): enables, IPI with PRDX3 PMID:32296183; IPI with RSPO4 PMID:32296183; IPI with METTL27 PMID:32296183; IPI with MBD3L1 PMID:32296183; 3 more
- MYOD1: enables, IPI with TCF3 PMID:10915743; IPI with SIRT2 PMID:12887892; IPI with TCF21 PMID:32296183; IPI with LMO4 PMID:32296183; 4 more
- ZFR (zinc finger RNA binding protein): enables, IPI with SMAD2 PMID:20195357
- JAM3 (junctional adhesion molecule 3): enables, IPI with JAM2 PMID:11590146; IPI with JAM2 PMID:11823489; IPI with PARD3 PMID:17057644; IPI with AFDN (occurs in endothelial cell of umbilical vein) PMID:19461049; 28 more
- GLRX5: enables, IPI with HSCB (occurs in intracellular organelle) PMID:24606901; IPI with BOLA3 PMID:27499296; IPI with BOLA3 PMID:27532772; IPI with BOLA1 PMID:27532772; 3 more
- SCHIP1: enables, IPI with PSMD4 PMID:20195357; IPI with ZC3H13 PMID:20195357; IPI with SCOC PMID:20195357; IPI with UniProtKB:O70511 PMID:25950943; 5 more
- ILRUN: enables, IPI with IRF3 PMID:29802199
- OSBP2: enables, IPI with LNX1 PMID:25416956; IPI with LNX1 PMID:32296183; IPI with DLG3 PMID:32296183; IPI with GOPC PMID:32296183; 1 more
- TMEM238L: enables, IPI with BRI3BP PMID:33112233
- SEC31A: enables, IPI with SEC13 PMID:16407955; IPI with SEC13 PMID:16957052; IPI with PDCD6 PMID:17196169; IPI with PDCD6 (occurs in perinuclear region of cytoplasm) PMID:17196169; 17 more
- CLIC3: enables, IPI with POT1 PMID:21044950; IPI with EFHC2 PMID:25416956; IPI with EFHC2 PMID:31515488; IPI with TBC1D3F PMID:32296183; 28 more
- SULT2B1: enables, IPI with FLACC1 PMID:16189514; IPI with FLACC1 PMID:19060904; IPI with SULT1B1 PMID:25416956; IPI with PRICKLE3 PMID:25416956; 16 more
- IQCF2: enables, IPI with LONRF1 PMID:25416956; IPI with KIF1B PMID:32814053; IPI with WFS1 PMID:32814053; IPI with GRN PMID:32814053; 2 more
- ARL8A: enables, IPI with UniProtKB:Q86500-PRO_0000041224 PMID:24955142; IPI with UQCRH PMID:25416956; IPI with PUF60 PMID:25416956; IPI with BORCS5 PMID:25898167; 11 more
- SPTLC3: enables, IPI with SPTLC1 PMID:19416851
- TGFA (transforming growth factor alpha): enables, IPI with EGFR PMID:12297049; IPI with NKD2 PMID:15064403; IPI with MAGI3 PMID:15652357; IPI with MAGI2 PMID:15652357; 30 more
- ESRRB: enables, IPI with UniProtKB:Q60795 PMID:17920186; IPI with ESR1 PMID:19755138; IPI with ESRRG PMID:32296183
- EXT1: enables, IPI with EXT2 PMID:33961781; IPI with NDST1 PMID:35137078; IPI with EXT2 PMID:35137078; IPI with EXT2 PMID:36402845; 2 more
- POLR3H: enables, IPI with ATPAF2 PMID:32296183
- SMIM20: enables, IPI with MT-CO1, COX4I1, SURF1, COA3 PMID:26321642
- GLO1: enables, IPI with PUS10 PMID:32296183
- CYTH3: enables, IPI with CNKSR1 PMID:16189514; IPI with ARF6 PMID:23940353; IPI with SYCE1 PMID:25416956; IPI with CNKSR1 PMID:25416956; 10 more
- TNFRSF17: enables, IPI with TNFSF13B PMID:10801128; IPI with TMBIM6 PMID:32296183; IPI with CMTM7 PMID:32296183; IPI with PEX16 PMID:32296183; 1 more
- KCNK16: enables, IPI with OTX1 PMID:25416956; IPI with KCNK5 PMID:36063992; IPI with KCNK17 PMID:36063992
- MSL2: enables, IPI with MSL1 PMID:16227571; IPI with MSL1 PMID:28514442; IPI with MSL1 PMID:33961781
- NXT1: enables, IPI with UniProtKB:Q9H1B4 PMID:11566096; IPI with NXF1 PMID:11583626; IPI with UniProtKB:Q9BP41 PMID:12483225; IPI with NXF3 PMID:16189514; 20 more
- SNX30: enables, IPI with SNX4 PMID:23085988; IPI with SNX4 PMID:28514442; IPI with SNX4 PMID:32513819; IPI with SNX4 PMID:33961781; 2 more
- SEC14L4: enables, IPI with TCF4 PMID:25416956; IPI with REL PMID:25416956; IPI with INCA1 PMID:25416956; IPI with USHBP1 PMID:25416956; 18 more
- ZNF25: enables, IPI with SCRN1 PMID:32296183
- RSPH14 (radial spoke head 14 homolog): enables, IPI with AP2M1 PMID:16189514; IPI with TCF4 PMID:25416956; IPI with CDR2 PMID:25416956; IPI with REL PMID:25416956; 45 more
- ZC3H7B: enables, IPI with UniProtKB:Q00721 PMID:15047801
- NUDT21: enables, IPI with ASAP2 PMID:11716503; IPI with SNRNP70 PMID:14561889; IPI with CPSF6 PMID:14561889; IPI with PABPN1 PMID:15169763; 43 more
- KIF21B: enables, IPI with NTAQ1 PMID:32296183
- THEM5: enables, IPI with MAGEA11 PMID:25416956; IPI with SYNJ2BP PMID:32296183
- STAC3: enables, IPI with ZCCHC10 PMID:16189514; IPI with ENKD1 PMID:21516116; IPI with CSNK2A1 PMID:25416956; IPI with DIP2A PMID:25416956; 46 more
- SHANK3: enables, IPI with NCK1 PMID:17474147; IPI with PLCG1 PMID:17474147; IPI with GRB2 PMID:17474147; IPI with KHDRBS3 PMID:21653829; 21 more
- ADAT3: enables, IPI with SORBS3 PMID:32296183; IPI with CDA PMID:32296183; IPI with FBLIM1 PMID:32296183; IPI with ADAT2 PMID:33961781
- KCNQ5: enables, IPI with KCNQ1 PMID:24855057
- CTTN: enables, IPI with WAS (occurs in immunological synapse) PMID:15169891; IPI with PLXDC2 PMID:15574754; IPI with PLXDC1 PMID:15574754; IPI with DNM2 PMID:16636290; 18 more
- RBKS: enables, IPI with ACD PMID:21044950; IPI with NSF PMID:28514442; IPI with NSF PMID:33961781
- CNKSR1: enables, IPI with SMAD4 PMID:15231748; IPI with CYTH3 PMID:16189514; IPI with CYTH3 PMID:25416956; IPI with PIN1 PMID:25416956; 15 more
- COQ3: enables, IPI with COQ5 PMID:27499296; IPI with COQ7 PMID:27499296; IPI with COQ6 PMID:27499296; IPI with COQ4 PMID:27499296; 5 more
- STXBP1: enables, IPI with APP PMID:16049941; IPI with HTT PMID:17500595; IPI with TRIM38 PMID:25416956; IPI with STX11 PMID:25416956; 24 more
- ZNF493: enables, IPI with MESD PMID:32296183; IPI with CENPH PMID:32296183
- HOXC11: enables, IPI with HTT PMID:23275563; IPI with PSMA1 PMID:32296183; IPI with TRIP10 PMID:32296183; IPI with UniProtKB:A0A6Q8PF08 PMID:32814053; 3 more
- CTDNEP1: enables, IPI with CNEP1R1 PMID:22134922; IPI with UniProtKB:Q9WH76 PMID:25944354; IPI with UBQLN2 PMID:32296183
- CD6: enables, IPI with LCP2 PMID:24584089; IPI with LGALS1 PMID:24945728; IPI with LGALS3 PMID:24945728; IPI with ALCAM PMID:24945728; 3 more
- DAAM2: enables, IPI with INF2 PMID:33232676
- EEF1E1 (eukaryotic translation elongation factor 1 epsilon 1): enables, IPI with NAT9 PMID:21516116; IPI with UniProtKB:P04591-PRO_0000038593 PMID:22190034; IPI with CALCOCO2 PMID:25416956; IPI with NAT9 PMID:25416956
- SNX27: enables, IPI with UniProtKB:P06463 PMID:19555689; IPI with MCC PMID:19555689; IPI with ADRB2 PMID:20733053; IPI with ABCC4 PMID:22411990; 49 more
- MIER2: enables, IPI with IL16 PMID:32296183; IPI with MCRS1 PMID:32296183
- TNFSF4: enables, IPI with UniProtKB:P43488 PMID:16905106; IPI with TNFRSF4 PMID:16905106; IPI with TNFRSF4 PMID:32822567; IPI with TNFRSF4 PMID:35922511
- PPP1R13B: enables, IPI with TP53 PMID:11684014; IPI with TP73 PMID:14729977; IPI with TP63 PMID:14729977; IPI with PPP1CA PMID:15231748; 72 more
- TPTE: enables, IPI with UniProtKB:Q6FHY5 PMID:32296183
- TOP3A: enables, IPI with BLM PMID:10728666; IPI with BLM PMID:15775963; IPI with RMI1 PMID:15775963; IPI with RMI1 PMID:16537486; 10 more
- TSC1: enables, IPI with TSC2 PMID:10585443; IPI with EZR PMID:10806479; IPI with NEFL PMID:12226091; IPI with FTH1 PMID:17355907; 25 more
- VLDLR: enables, IPI with UniProtKB:Q60841 PMID:10571240; IPI with UniProtKB:Q60841 PMID:10571241; IPI with UniProtKB:Q99068 PMID:10571241; IPI with UniProtKB:Q61205 PMID:17330141; 7 more
- TSLIG2: enables, IPI with RTRAF (occurs in nucleus) PMID:30021884; IPI with WFS1 PMID:32814053; IPI with ATXN1 PMID:32814053; IPI with RTRAF (occurs in nucleus) PMID:33961781
- N4BP2L2: enables, IPI with GFI1 PMID:19506020; IPI with UniProtKB:P09022 (occurs in nucleus) PMID:23088713; IPI with PPIH PMID:25416956; IPI with LMO2 PMID:25416956; 4 more
- CPEB4: enables, IPI with TOB1 PMID:21336257
- MRPL13: enables, IPI with OXA1L PMID:20601428; IPI with HTT PMID:32814053
- POPDC1: enables, IPI with UniProtKB:P97438 PMID:26642364
- BPIFB3 (BPI fold containing family B member 3): enables, IPI with EVX2 PMID:32296183; IPI with NTAQ1 PMID:32296183
- NMRAL1: enables, IPI with ASS1 PMID:17496144; IPI with OPTN PMID:32814053
- DYNLT3: enables, IPI with DYNC1I2 PMID:16189514; IPI with NIF3L1 PMID:25416956; IPI with DYNLT1 PMID:27173435; IPI with DYNC1I2 PMID:31515488; 8 more
- GIMAP5: enables, IPI with STX4 PMID:25416956; IPI with LDLRAD1 PMID:25416956; IPI with LSMEM2 PMID:25416956; IPI with EDA PMID:25416956; 60 more
- EDNRA: enables, IPI with ARRB2 PMID:19202075; IPI with ARRB1 PMID:19202075; IPI with EDN1 PMID:23597562; IPI with RAMP1 (occurs in plasma membrane) PMID:39083597
- EIF2S1: enables, IPI with UniProtKB:Q64350 PMID:11500362; IPI with EIF2AK2 PMID:16288713; IPI with EIF2S2 PMID:16288713; IPI with EIF2S3 PMID:16288713; 20 more
- BOC: enables, IPI with UniProtKB:Q32MD9 PMID:11782431; IPI with CDON PMID:11782431; IPI with DHH PMID:20519495; IPI with IHH PMID:20519495; 2 more
- NUCB1: enables, IPI with UniProtKB:Q99IB8-PRO_0000045603 PMID:24136289; IPI with APP PMID:32814053; IPI with NUCB2 PMID:33961781
- KLHL13: enables, IPI with CUL3 PMID:14528312; IPI with CUL3 PMID:17543862; IPI with AURKB PMID:17543862; IPI with CUL3 PMID:21145461; 2 more
- DCC: enables, IPI with MAZ PMID:11527412; IPI with APPL1 PMID:12011067; IPI with CASP9 PMID:16537496; IPI with UniProtKB:Q9ERC8 PMID:18585357; 11 more
- NT5E: enables, IPI with ZNRF4 PMID:32296183; IPI with RNF24 PMID:32296183
- ODAD4: enables, IPI with MYOG PMID:25416956; IPI with MEOX2 PMID:25416956; IPI with GOLGA2 PMID:25416956; IPI with MKRN3 PMID:25416956; 6 more
- CCDC170: enables, IPI with CCNH PMID:25416956; IPI with RBM17 PMID:32296183
- TSLIG3C (tRNA splicing ligase complex subunit 3C): enables, IPI with UniProtKB:G5E9A7 PMID:32814053; IPI with KIF1B PMID:32814053; IPI with WFS1 PMID:32814053; IPI with HSPB1 PMID:32814053; 8 more
- DAPK2: enables, IPI with ATF4 PMID:21408167; IPI with FAM9B PMID:25416956; IPI with FAM9B PMID:31515488; IPI with CCDC91 PMID:32296183; 1 more
- COL7A1: enables, IPI with MIA3 PMID:19269366
- NDRG1: enables, IPI with UniProtKB:P27958-PRO_0000037576 PMID:15607035; IPI with ATP1A1 PMID:17220478; IPI with XRCC6 PMID:17220478; IPI with CANX PMID:17220478; 20 more
- NRG4: enables, IPI with FATE1 PMID:21516116; IPI with FATE1 PMID:25416956; IPI with CISD2 PMID:32296183; IPI with LHFPL5 PMID:32296183; 2 more
- CYFIP2: enables, IPI with FMR1 PMID:11438699; IPI with RAC1 PMID:15048733; IPI with ABI3 PMID:17101133; IPI with FMR1 PMID:24658146; 1 more
- DALRD3: enables, IPI with HNRNPK PMID:25416956; IPI with CYSRT1 PMID:32296183; IPI with HSF2BP PMID:32296183; IPI with NOTCH2NLC PMID:32296183; 10 more
- HOPX: enables, IPI with TCF12 PMID:25416956; IPI with UniProtKB:P0DMV8 PMID:27708256; IPI with UniProtKB:P0DMV9 PMID:27708256; IPI with HSPA8 PMID:27708256; 1 more
- SPMIP10: enables, IPI with POLR1C PMID:32296183; IPI with SAT1 PMID:32296183; IPI with ZNF76 PMID:32296183; IPI with NRF1 PMID:32296183; 3 more
- IL34 (interleukin 34): enables, IPI with CSF1R PMID:22483114; IPI with CSF1R PMID:23478061; IPI with LCE1F PMID:32296183
- UTP11: enables, IPI with ACTN2 PMID:12559088; IPI with DIABLO PMID:12559088; IPI with CEP70 PMID:25416956
- SSX3: enables, IPI with MEOX2 PMID:25416956; IPI with AGTRAP PMID:25416956; IPI with CEP70 PMID:25416956; IPI with MIPOL1 PMID:25416956; 17 more
- TBP: enables, IPI with ELF3 PMID:10391676; IPI with EDF1 PMID:10567391; IPI with GTF2B PMID:10619841; IPI with POU3F2 PMID:11029584; 58 more
- IGF2: enables, IPI with UniProtKB:Q9PTH3 PMID:10611375; IPI with IGF2R PMID:17850746; IPI with IGF2R PMID:18046459; IPI with RBPMS PMID:25416956; 3 more
- PFN2: enables, IPI with HTT PMID:15383276; IPI with GOLGB1 PMID:16169070; IPI with HTT PMID:32814053; IPI with UniProtKB:O08816 PMID:9822597
- DLL4: enables, IPI with SYNJ2BP PMID:24025447; IPI with SYNJ2BP (occurs in plasma membrane) PMID:24025447
- FAM151B: enables, IPI with TRIM15 PMID:25416956
- SLC33A2: enables, IPI with KRTAP10-6 PMID:32296183; IPI with AQP6 PMID:32296183; IPI with MMGT1 PMID:32296183; IPI with SLC7A8 PMID:32296183; 1 more
